nucleoside triphosphate biosynthetic process
Rattus norvegicus, Gene Ontology annotations

The chemical reactions and pathways resulting in the formation of a nucleoside triphosphate, a compound consisting of a nucleobase linked to a deoxyribose or ribose sugar esterified with triphosphate on the sugar.

Identifier: GO:0009142
Synonyms: nucleoside triphosphate anabolism; nucleoside triphosphate biosynthesis; nucleoside triphosphate formation; nucleoside triphosphate synthesis
Parent terms: is a biosynthetic process; is a nucleoside triphosphate metabolic process
Child terms with annotated genes: GTP biosynthetic process (10); UTP biosynthetic process (9); CTP biosynthetic process (16); ATP biosynthetic process (44); ITP biosynthetic process (2)
Aspect: biological process
Evidence codes: IBA biological aspect of ancestor; IEA electronic annotation; ISO sequence orthology

Genes annotated directly (7):
- Ak3 (adenylate kinase 3): involved in, IBA
- Nme2 (NME/NM23 nucleoside diphosphate kinase 2): involved in, IBA; ISO
- ENSRNOG00000062879: involved in, IBA
- Nme1 (NME/NM23 nucleoside diphosphate kinase 1): involved in, IBA; ISO
- Nme3 (NME/NM23 nucleoside diphosphate kinase 3): involved in, IBA; IEA; ISO
- Ak4 (adenylate kinase 4): involved in, IBA
- Ak1 (adenylate kinase 1): involved in, IEA

Further genes annotated to more specific terms (57):
- Aldoa (aldolase, fructose-bisphosphate A)
- Atp5f1a (ATP synthase F1 subunit alpha)
- Atp5f1b (ATP synthase F1 subunit beta)
- Atp5f1c (ATP synthase F1 subunit gamma)
- Atp5f1d (ATP synthase F1 subunit delta)
- Atp5f1e (ATP synthase F1 subunit epsilon)
- Atp5mc1 (ATP synthase membrane subunit c locus 1)
- Atp5mc1l1 (ATP synthase membrane subunit c locus 1 like 1)
- Atp5mc2 (ATP synthase membrane subunit c locus 2)
- Atp5mc2l1 (ATP synthase membrane subunit c locus 2 like 1)
- Atp5mc2l2 (ATP synthase membrane subunit c locus 2 like 2)
- Atp5mc3 (ATP synthase membrane subunit c locus 3)
- Atp5me (ATP synthase membrane subunit e)
- Atp5mf (ATP synthase membrane subunit f)
- Atp5mg (ATP synthase membrane subunit G)
- Atp5mgl3 (ATP synthase membrane subunit G like 3)
- Atp5pb (ATP synthase peripheral stalk-membrane subunit b)
- Atp5pd (ATP synthase peripheral stalk subunit d)
- Atp5pf (ATP synthase peripheral stalk subunit F6)
- Atp5po (ATP synthase peripheral stalk subunit OSCP)
- Bcl2l13 (Bcl2-like 13)
- Cad (carbamoyl-phosphate synthetase 2, aspartate transcarbamylase, and dihydroorotase)
- Cox11 (cytochrome c oxidase copper chaperone COX11)
- Cox6b2 (cytochrome c oxidase subunit 6B2)
- Ctps1 (CTP synthase 1)
- Ctps2 (CTP synthase 2)
- Dhodh (dihydroorotate dehydrogenase)
- ENSRNOG00000066253
- Fam3a (FAM3 metabolism regulating signaling molecule A)
- Impdh1 (inosine monophosphate dehydrogenase 1)
- Impdh2 (inosine monophosphate dehydrogenase 2)
- Ldhc (lactate dehydrogenase C)
- Letmd1 (LETM1 domain containing 1)
- Lipa (lipase A, lysosomal acid type)
- LOC100361879 (ATP synthase subunit epsilon, mitochondrial-like)
- LOC120094262 (uncharacterized LOC120094262)
- LOC120097069 (ATP synthase subunit g, mitochondrial-like)
- Mims2 (mitochondrial inner membrane scaffold 2)
- mt-Atp6 (ATP synthase 6, mitochondrial)
- mt-Atp8 (ATP synthase 8, mitochondrial)
- Nme4 (NME/NM23 nucleoside diphosphate kinase 4)
- Nme5 (NME/NM23 family member 5)
- Nme6 (NME/NM23 nucleoside diphosphate kinase 6)
- Nme7 (NME/NM23 family member 7)
- Nudt2 (nudix hydrolase 2)
- Sdha (succinate dehydrogenase complex flavoprotein subunit A)
- Sdhb (succinate dehydrogenase complex iron sulfur subunit B)
- Sdhc (succinate dehydrogenase complex subunit C)
- Sdhd (succinate dehydrogenase complex subunit D)
- Slc25a13 (solute carrier family 25 member 13)
- Stoml2 (stomatin like 2)
- Taf3 (TATA-box binding protein associated factor 3)
- Tgfb1 (transforming growth factor, beta 1)
- Uck1 (uridine-cytidine kinase 1)
- Uck2 (uridine-cytidine kinase 2)
- Uckl1 (uridine-cytidine kinase 1-like 1)
- Umps (uridine monophosphate synthetase)
